Set: nfu1
Organism: Homo sapiens
Source: Harmonizome dataset GeneRIF Biological Term Annotations
Set type: biological term
Association: gene-biological term associations from literature-supported statements describing functions of genes
Measurement: association by literature curation
NFU1 iron-sulfur cluster scaffold. This gene encodes a protein that is localized to mitochondria and plays a critical role in iron-sulfur cluster biogenesis. The encoded protein assembles and transfers 4Fe-4S clusters to target apoproteins including succinate dehydrogenase and lipoic acid synthase. Mutations in this gene are a cause of multiple mitochondrial dysfunctions syndrome-1, and pseudogenes of this gene are located on the short arms of chromosomes 1 and 3. Alternatively spliced transcript variants encoding multiple isoforms have been observed for this gene. [provided by RefSeq, Dec 2011] (NCBI Entrez Gene Database, 27247)

Genes (2):
- BOLA3 (bolA family member 3)
- NFU1 (NFU1 iron-sulfur cluster scaffold)
